Phenotype: Bulbous tips of toes
Species: Homo sapiens
Database: Human Phenotype Ontology gene annotations
Description: An abnormality of the morphology of the toes, such that the tips of the toes are prominent and bulbous.
Identifier: HP:0001782
Parent terms: is a Abnormal toe morphology

Genes with this phenotype in their diseases (2):
- PIK3CA (phosphatidylinositol-4,5-bisphosphate 3-kinase catalytic subunit alpha): CLOVES syndrome (ORPHA:140944, frequent)
- FLNA (filamin A): otopalatodigital syndrome type 1 (OMIM:311300); otopalatodigital syndrome type 2 (OMIM:304120)
